Organism: Gallus gallus
Source: Gene Ontology annotations
Aspect: molecular function
Evidence codes: IBA biological aspect of ancestor; IEA electronic annotation

Genes annotated directly (1):
- TRPT1: enables, IEA; IBA

GO term: tRNA 2'-phosphotransferase activity
Catalysis of the reaction: 2'-phospho-[ligated tRNA] + NAD+ = mature tRNA + ADP ribose 1'',2''-phosphate + nicotinamide + H2O. This reaction is the transfer of the splice junction 2-phosphate from ligated tRNA to NAD+ to produce ADP-ribose 1'-2' cyclic phosphate.
Identifier: GO:0000215
Parent terms: is a phosphotransferase activity, alcohol group as acceptor; is a catalytic activity, acting on a tRNA
